Organism: Xenopus tropicalis
Source: Gene Ontology annotations
Aspect: cellular component
Evidence codes: ISS sequence or structural similarity

Genes annotated directly (1):
- pi4k2a (phosphatidylinositol 4-kinase type 2 alpha): located in, ISS

GO term: growing cell tip
The region at either end of the longest axis of a cylindrical or elongated cell, where polarized growth occurs.
Identifier: GO:0035838
Synonyms: growing cell end
Parent terms: is a site of polarized growth; is a cell tip
